Organism: Homo sapiens
Source: Human Phenotype Ontology gene annotations

Genes with this phenotype in their diseases (10):
- SAA1 (serum amyloid A1): AA amyloidosis (ORPHA:85445, very frequent)
- LYZ (lysozyme): hereditary systemic amyloidosis 5 (OMIM:620658, 4/4)
- NLRP3 (NLR family pyrin domain containing 3): Muckle-Wells syndrome (ORPHA:575, frequent); Muckle-Wells syndrome (OMIM:191900); familial cold autoinflammatory syndrome 1 (OMIM:120100, 1/26)
- APOA1 (apolipoprotein A1): (OMIM:620657, 3/3)
- COL7A1 (collagen type VII alpha 1 chain): Autosomal recessive generalized dystrophic epidermolysis bullosa, severe form (ORPHA:79408, occasional)
- B2M (beta-2-microglobulin): Variant ABeta2M amyloidosis (ORPHA:314652, frequent)
- FGA (fibrinogen alpha chain): familial visceral amyloidosis (OMIM:105200, 3/3)
- MMP1 (matrix metallopeptidase 1): Autosomal recessive generalized dystrophic epidermolysis bullosa, severe form (ORPHA:79408, occasional)
- MEFV (MEFV innate immunity regulator, pyrin): autosomal recessive familial Mediterranean fever (OMIM:249100, 17/446); familial Mediterranean fever, autosomal dominant (OMIM:134610, 2/5)
- SLC7A7 (solute carrier family 7 member 7): Lysinuric protein intolerance (ORPHA:470, occasional)

Further genes annotated to more specific terms (1):
- GSN (gelsolin)

Phenotype: Renal amyloidosis
A form of amyloidosis that affects the kidney. On hematoxylin and eosin stain, amyloid is identified as extracellular amorphous material that is lightly eosinophilic. These deposits often stain weakly for periodic acid Schiff (PAS), demonstrate a blue-to-gray hue on the trichrome stain and are typically negative on the Jones methenamine silver (JMS) stain. These tinctorial properties contrast with the histologic appearance of collagen, a major component of basement membranes, mesangial matrix and areas of sclerosis, which demonstrates strong positivity for PAS and JMS (See Figure 1 of PMID:25852856).
Identifier: HP:0001917
Parent terms: is a Abnormal renal morphology; is a Amyloid deposition by anatomical site
Child terms with annotated genes: Renal glomerular amyloid deposition (1)
